lipoid proteinosis
Homo sapiens, Harmonizome dataset DISEASES Text-mining Gene-Disease Association Evidence Scores

OMIM mapping confirmed by DO. [SN]. (Human Disease Ontology, DOID_14498)

Set type: disease
Association: gene-disease associations from automated text-mining of biomedical literature
Measurement: association by text-mining

Genes (17):
- ECM1 (extracellular matrix protein 1)
- HRAS (HRas proto-oncogene, GTPase)
- LAMC1 (laminin subunit gamma 1)
- FERMT1 (FERM domain containing kindlin 1)
- FBLN1 (fibulin 1)
- EFEMP1 (EGF-like fibulin extracellular matrix protein 1)
- COL1A2 (collagen type I alpha 2 chain)
- NID1 (nidogen 1)
- LYVE1 (lymphatic vessel endothelial hyaluronan receptor 1)
- TPH1 (tryptophan hydroxylase 1)
- IVL (involucrin)
- KRT14 (keratin 14)
- FLNA (filamin A)
- HBA1 (hemoglobin subunit alpha 1)
- HBA2 (hemoglobin subunit alpha 2)
- ACTB (actin beta)
- FN1 (fibronectin 1)
